# larynx cancer

Organism: Mus musculus
Source: Alliance of Genome Resources disease annotations
Evidence codes: IEA electronic annotation

A respiratory system cancer that is located in the larynx.

Associated genes (12):
- Ercc5 (excision repair cross-complementing rodent repair deficiency, complementation group 5): implicated via orthology, IEA based on ERCC5 (Hsa)
- Gstm1 (glutathione S-transferase, mu 1): implicated via orthology, IEA based on GSTM1 (Hsa)
- Gstm6 (glutathione S-transferase, mu 6): implicated via orthology, IEA based on GSTM1 (Hsa)
- Gpx1 (glutathione peroxidase 1): implicated via orthology, IEA based on GPX1 (Hsa)
- Gstm2 (glutathione S-transferase, mu 2): implicated via orthology, IEA based on GSTM1 (Hsa)
- Cxcr4 (C-X-C motif chemokine receptor 4): marker via orthology, IEA based on CXCR4 (Hsa)
- Ercc6 (excision repair cross-complementing rodent repair deficiency, complementation group 6): implicated via orthology, IEA based on ERCC6 (Hsa)
- Cxcl12 (C-X-C motif chemokine ligand 12): marker via orthology, IEA based on CXCL12 (Hsa)
- Vegfa (vascular endothelial growth factor A): marker via orthology, IEA based on VEGFA (Hsa)
- Gstm3 (glutathione S-transferase, mu 3): implicated via orthology, IEA based on GSTM1 (Hsa)
- Nod2 (nucleotide-binding oligomerization domain containing 2): implicated via orthology, IEA based on NOD2 (Hsa)
- Gstm5 (glutathione S-transferase, mu 5): implicated via orthology, IEA based on GSTM3 (Hsa)

Further genes annotated to more specific terms (30):
Nat2, Mlh1, Ackr3, Ubr5, Mmp2, Egfr, Mir136, Ptger2, Wrap53, Plcg1, Cttn, Rela, Nat1, Erbb3, Map2k4, Nat3, Mir31, Kmt2c, Erbb2, Foxl2, Cdkn1a, Erbb4, Xrcc1, Cdc73, Socs1,
Cat, Traf6, Ada, Msh2, Xdh

Identifier: DOID:2596
Synonyms: laryngeal cancer; laryngeal cancers; larynx cancers; malignant laryngeal neoplasm
Parent terms: is a respiratory system cancer; is a Laryngeal Neoplasms
Child terms with annotated genes: glottis cancer (1); laryngeal carcinoma (31)
